Disease: congenital hydrocephalus 2
Species: Homo sapiens
Database: Rat Genome Database disease ontology annotations
Description: A congenital hydrocephalus that has material basis in homozygous mutation in the MPDZ gene on chromosome 9p23.
Identifier: DOID:0070683
Synonyms: Congenital Hydrocephalus 2, with or without Brain or Eye Anomalies; HYC2; HYDROCEPHALUS, CONGENITAL, 2, WITH OR WITHOUT BRAIN OR EYE ANOMALIES; MPDZ-RELATED CONDITION; Nonsyndromic Hydrocephalus, Autosomal Recessive 2
Parent terms: is a autosomal recessive disease; is a congenital hydrocephalus
Evidence codes: IAGP association of genotype and phenotype

Genes annotated directly (2):
- MPDZ (multiple PDZ domain crumbs cell polarity complex component): IAGP from ClinVar; IAGP from OMIM; IAGP from ClinVar PMID:16199547; 5 more
- ANO6 (anoctamin 6): IAGP from ClinVar PMID:25741868
